Disease: Leber hereditary optic neuropathy
Species: Danio rerio
Database: Alliance of Genome Resources disease annotations
Description: A maternally linked genetic disorder that presents in mid-life as acute or subacute central vision loss leading to central scotoma and blindness. The disease has been associated with missense mutations in the mtDNA, in genes for Complex I, III, and IV polypeptides, that can act autonomously or in association with each other to cause the disease. (from Online Mendelian Inheritance in Man, http://www.ncbi.nlm.nih.gov/Omim/, MIM#535000 (April 17, 2001))
Identifier: DOID:705
Synonyms: hereditary optic neuroretinopathy; Leber's Hereditary Optic Atrophy; Leber's Hereditary Optic Neuropathy; Leber's optic atrophy; Leber's optic neuropathy; Leber hereditary optic atrophy
Parent terms: is a mitochondrial metabolism disease; is a Hereditary Optic Atrophies
Child terms with annotated genes: Leber plus disease (3)
Evidence codes: IEA electronic annotation

Associated genes (21):
- apoa4a (apolipoprotein A4 a): marker via orthology, IEA based on APOA4 (Hsa)
- apoa4b.1 (apolipoprotein A4 b, tandem duplicate 1): marker via orthology, IEA based on APOA4 (Hsa)
- apoa4b.2 (apolipoprotein A4 b, tandem duplicate 2): marker via orthology, IEA based on APOA4 (Hsa)
- apoa4b.3 (apolipoprotein A4 b, tandem duplicate 3): marker via orthology, IEA based on APOA4 (Hsa)
- ephx1 (epoxide hydrolase 1, microsomal (xenobiotic)): implicated via orthology, IEA based on EPHX1 (Hsa)
- ephx5 (epoxide hydrolase 5): implicated via orthology, IEA based on EPHX1 (Hsa)
- mt-atp6 (ATP synthase 6, mitochondrial): implicated via orthology, IEA based on MT-ATP6 (Hsa); IEA based on ATP6 (Sce), MT-ATP6 (Hsa)
- mt-nd1 (NADH dehydrogenase 1, mitochondrial): implicated via orthology, IEA based on MT-ND1 (Hsa)
- mt-nd2 (NADH dehydrogenase 2, mitochondrial): implicated via orthology, IEA based on MT-ND2 (Hsa)
- mt-nd3 (NADH dehydrogenase 3, mitochondrial): implicated via orthology, IEA based on MT-ND3 (Hsa)
- mt-nd4 (NADH dehydrogenase 4, mitochondrial): implicated via orthology, IEA based on MT-ND4 (Hsa)
- mt-nd4l (NADH dehydrogenase 4L, mitochondrial): implicated via orthology, IEA based on MT-ND4L (Hsa)
- mt-nd5 (NADH dehydrogenase 5, mitochondrial): implicated via orthology, IEA based on MT-ND5 (Hsa)
- mt-nd6 (NADH dehydrogenase 6, mitochondrial): implicated via orthology, IEA based on MT-ND6 (Hsa), mt-Nd6 (Mmu)
- parla (presenilin associated, rhomboid-like a): implicated via orthology, IEA based on PARL (Hsa)
- parlb (presenilin associated, rhomboid-like b): implicated via orthology, IEA based on PARL (Hsa)
- prickle3 (prickle homolog 3): implicated via orthology, IEA based on PRICKLE3 (Hsa)
- rdh12 (retinol dehydrogenase 12): implicated via orthology, IEA based on RDH12 (Hsa)
- rpgrip1 (RPGR interacting protein 1): implicated via orthology, IEA based on RPGRIP1 (Hsa)
- sod2 (superoxide dismutase 2, mitochondrial): implicated via orthology, IEA based on SOD2 (Hsa)
- tp53 (tumor protein p53): implicated via orthology, IEA based on TP53 (Hsa)

Further genes annotated to more specific terms (1):
- mecr (mitochondrial trans-2-enoyl-CoA reductase)
